Organism: Schizosaccharomyces pombe
Source: Gene Ontology annotations
Aspect: molecular function
Evidence codes: NAS non-traceable author statement

Complexes and other annotated entities (1):
- Shelterin complex: enables, NAS PMID:18535244

GO term: double-stranded/single-stranded junction telomeric DNA binding
Binding to a junction formed at the point where double-stranded telomeric DNA becomes a single-stranded G-rich telomeric DNA 3' overhang.
Identifier: GO:0090655
Parent terms: is a double-strand/single-strand DNA junction binding; is a telomeric repeat DNA binding
